cargo adaptor activity
Xenopus tropicalis, Gene Ontology annotations

Binding directly to the structural scaffolding elements of a vesicle coat (such as clathrin or COPII), and bridging the membrane, cargo receptor, and membrane deformation machinery.

Identifier: GO:0140312
Parent terms: is a protein-macromolecule adaptor activity
Child terms with annotated genes: clathrin-cargo adaptor activity (17)
Aspect: molecular function
Evidence codes: IBA biological aspect of ancestor

Genes annotated directly (4):
- vps29 (VPS29 retromer complex component): contributes to, IBA
- vps35 (VPS35 retromer complex component): contributes to, IBA
- ap4e1 (adaptor related protein complex 4 subunit epsilon 1): enables, IBA
- cog3 (component of oligomeric golgi complex 3): enables, IBA

Further genes annotated to more specific terms (17):
ap1g1, ap1g2, ap1m1, ap1m2, ap1s1, ap1s2, ap1s3, ap2a1, ap2a2, ap2m1, ap2s1, ap3m2, ap4m1, dab2, hip1, hip1r, ston1
